Curated Gene Ontology annotations of one organism
Evidence codes: EXP inferred from experiment; ISS sequence or structural similarity

extracellular region (cellular component, GO:0005576)
- cut1 (Cutinase 1): located in, ISS
- cut2 (Cutinase 2): located in, ISS

periplasmic space (cellular component, GO:0042597)
- cut1: located in, ISS
- cut2: located in, ISS

acetylesterase activity (molecular function, GO:0008126)
- cut1: enables, EXP PMID:23592055
- cut2: enables, EXP PMID:23592055

Organism: Thermobifida cellulosilytica
